ZFAT (zinc finger and AT-hook domain containing)
Homo sapiens, ChEA3 tissue library, osteoblast

Content: genes co-expressed with the factor in samples of this tissue

Co-expressed genes (300):
CEP295NL, SNAI3, RP11-5N19.3, AC016549.1, MARK2P8, H1-5, TMEM14EP, OMG, BLID, RP11-81B10.2, RP1-34B20.21, SNRPGP18, RP11-170N16.2, SLC25A47P1, H2AC21, CHCHD4P5, RP11-201O14.1, MTRNR2L10, GPR137C, RIMBP3C, NFU1P2, TRAPPC2P2, SNX2P2, RP11-277I20.2, PLCG2,
KCNJ13, AC005086.3, H2AC17, CTD-2008O4.1, ZNF415P1, AC004945.1, CTB-20D2.1, RPS3AP42, AP000857.2, EVI2A, H4C4, HSBP1P1, OR3D1P, RPS26P5, AC083875.2, RAB37, H2BC10, RP11-124L9.1, RP11-193I22.2, H2AC4, RP1-27C22.1, AL358113.1, EIF4E2P1, RP11-3K24.3, APOBEC4,
DIP2C-AS1, H2BC13, ELOBP4, H2AC14, RP4-777G9.1, TAS2R13, RP11-21M7.2, CTB-159G17.4, AC093084.1, RP11-320P11.1, HLA-Z, HLA-DPB2, RP11-420B22.2, H1-4, GPR22, POU5F1P5, RP11-410C4.2, STON2, RP11-673D15.7, INSIG1, MTRNR2L1, PRR13P1, H2BC3, H4C5, TAS2R30,
LARP4P, KCND2, H4C6, PPEF2, RSU1P3, MTRNR2L8, H2BC4, ZNF460, ZNF442, H4C3, PCDHGB8P, RP1-102G20.4, CTD-2381F24.1, MKRN5P, GPR18, FAM133CP, RP11-176H8.1, TAS2R9, RP11-393I2.2, RPL36AP48, RTL1, LRRTM2, EIF1AD, H4C16, RP11-307N16.6,
DNM1P47, H2AC12, RPL3P6, ZSWIM1, ANKRD30BL, H2AC15, UHRF2P1, H2AC7, MTRNR2L13, RP11-532F6.2, IL7, AP004290.1, ANAPC10P1, H2BC15, KRT18P12, H3C3, FNIP1, SMG1P3, H4C2, USH2A, RP11-430H12.2, VNN3P, MTRNR2L12, NIP7P3, PLLP,
FMO3, RP11-795J1.2, H2AC13, H3C10, RALGAPA1P1, RP11-162A12.3, USP3, RP11-19G24.2, RP11-397P13.6, RPS16P5, RP11-144O23.22, CCDC7, PHB1P2, RP11-231N9.1, AC007327.6, RP11-486G15.1, RP11-475D10.5, RP11-768G7.1, RP11-208G20.3, OR12D3, RP11-180I4.1, EML2, RP11-666A8.11, SLCO4C1, H2AC20,
SPATA31G1, RP11-384L8.2, OR7E2P, RP11-272L13.4, TNPO1P1, RP11-17E4.1, RP11-272L13.2, RP11-182I10.2, ILF2P1, CTC-527H23.1, SHOC1, RP11-454F8.2, MTND4P32, HMGB1P23, RP11-8L18.3, MAPK9, GNG10P1, PCDHGB9P, RP11-420K10.1, OR7E13P, RP11-211A18.1, RP11-1J11.1, ATP8A2P2, SRMP2, C19orf67,
KRT18P31, RP11-613M10.8, ZNF490, RP11-95J11.1, RP11-453N18.1, KRT8P44, RP11-43D4.2, RP11-288K12.1, RP11-631M6.3, DDX3P2, LSM1P1, TRIM17, HSPD1P11, RP13-461N9.2, AC069063.2, COX6CP14, KATNBL1P2, SLC1A6, DDX18P5, AC004076.9, MRPL37P1, PSAPL1, LHFPL5, ZNF557, CTD-2017C7.3,
CIAO2AP1, RP11-2J18.1, DNAH7, INSYN2A, POU5F2, AP000769.1, PPP1R17, H2AC16, SUMO2P14, RELL1, FAM204CP, AC006355.3, CBX5P1, MTCYBP32, SMG1P4, AP004289.2, H2AC19, B3GALNT1P1, TRAJ5, RP11-98J23.1, POMK, SUMO2P8, H3C11, AC005042.2, RP5-916O11.3,
H4C11, STK17B, AC003989.3, B3GAT1, RP11-603K19.1, SMG1P1, AP000925.2, SEPTIN7P6, MTCO1P19, AC074375.1, TVP23CP1, DAOA, RP11-613H2.1, TAS2R64P, RP11-252A24.2, RLIMP1, ELOA3P, DNAJC19P8, CTA-298G8.2, RP11-82O19.2, DYNC2H1, RP11-226E21.4, LGR6, TNRC6B, RP11-530N7.2,
RPL17P17, RP4-728D4.3, PSMD10P1, ERVFRD-1, PCNAP1, AC096921.2, RP3-453I5.2, KIAA0825, MTRNR2L6, LONRF2P1, CCDC171, PNPT1P1, AMFR, RP11-674I16.1, RPSAP57, HNRNPA1P29, RP11-9J18.1, ACSM5, H2BC7, RP11-108A14.2, RP11-467I20.4, TBCAP2, LRRC37A15P, RP11-687F6.4, AC002543.2,
BMS1P22, AMBRA1, RP11-203I2.2, NANOGP5, TATDN1P1, ANGPTL3, AC013286.1, RP11-767L7.2, AC003989.4, ARF1P2, RPL18P10, CDKAL1, RPL9P16, RP11-351O1.4, IPO8P1, KLHL24, RPL21P23, KRT18P60, H3C2, MEGF11, AP3B2, GDAP2, BMP2KL, CTD-2375G15.1, RAB5CP1
